# plus-end directed microtubule sliding

Organism: Drosophila melanogaster
Source: Gene Ontology annotations
Aspect: biological process
Evidence codes: IDA direct assay

The movement of one microtubule along another microtubule, where the motion is directed towards the plus ends of the microtubules.

Genes annotated directly (1):
- Klp61F (Kinesin-like protein at 61F): involved in, IDA PMID:17141610

Identifier: GO:0031535
Parent terms: is a microtubule sliding
